Organism: Rattus norvegicus
Source: Gene Ontology annotations
Aspect: biological process
Evidence codes: ISO sequence orthology

Genes annotated directly: acts upstream of or within, ISO (6):
Bak1, Bax, Flt1, Hmgn1, Kdr, Mir23a

GO term: post-embryonic camera-type eye morphogenesis
The process in which the anatomical structures of the eye are generated and organized during post-embryonic development.
Identifier: GO:0048597
Synonyms: post-embryonic camera-style eye morphogenesis
Parent terms: is a post-embryonic eye morphogenesis; part of post-embryonic camera-type eye development; part of camera-type eye morphogenesis
